Phenotype: abnormal ameloblast differentiation
Species: Mus musculus
Database: Mouse Genome Informatics, Mammalian Phenotype annotations of single-gene genotypes
Description: any anomaly in the process in which a relatively unspecialized cell acquires specialized features of a functional ameloblast, a tall, columnar, polarized epithelial cell in the innermost layer of the enamel organ of a developing tooth involved with the formation of enamel matrix
Identifier: MP:0030471
Synonyms: abnormal ameloblast cell differentiation
Parent terms: is a abnormal ameloblast morphology

Genes whose perturbation gives this phenotype (4):
- Bcl11b (B cell leukemia/lymphoma 11B): Bcl11b<tm1.2Leid>/Bcl11b<tm1.2Leid> PMID:19251658
- Irx1 (Iroquois homeobox 1): Irx1<tm1(KOMP)Vlcg>/Irx1<tm1(KOMP)Vlcg> PMID:28746823
- Mast4 (microtubule associated serine/threonine kinase family member 4): Mast4<em1Sjkm>/Mast4<em1Sjkm> PMID:38945953
- Tnn (tenascin N): Tnn<tm1b(KOMP)Wtsi>/Tnn<tm1b(KOMP)Wtsi> PMID:33552067
